Organism: Homo sapiens
Source: ChEA3 tissue library, ovary
Content: genes co-expressed with the factor in samples of this tissue

Co-expressed genes (300):
SMIM35, RP11-553L6.3, RPL5P16, PUDPP3, ACTRT2, RP11-118D22.3, RPS3AP34, CHCHD3P2, GS1-383H3.6, ARPC3P1, RP4-673D20.6, MARK2P17, HNRNPA3P3, AP003385.2, RSU1P3, CTC-534B23.1, TSEN15P2, HNRNPA1P61, SOCS5P5, TNFRSF17, HMGB3P26, AKR1C5P, PRG2, SEPTIN7P3, TUBB8,
SPDYE18, HMGB3P6, GU182343.1, MTCO1P14, C1QBPP1, RPL23AP91, NDUFB4P9, RP11-707M1.7, AK4P6, RP11-568G20.2, MTND1P16, AIRE, RPS15AP18, TRBV12-2, AC133551.1, RP4-592A1.2, RP11-54F2.1, RP11-791G16.4, SETP10, CFAP144P1, RP11-218E15.1, RP11-383F6.1, CTSE, OR56A1, TP53TG3F,
SHLD2P3, IQCC, PVALB, OR2A14, AC073052.1, ZNF402P, SNRPEP9, KRT18P12, TUBA5P, POU5F1B, RPS18P13, OR5BJ1P, CDC42P5, RP11-461G12.2, NPM1P39, CIMIP5, PRKY, KRT17P7, RP11-263K4.1, RP11-1H8.6, CYTIP, CYP4V2, RP11-576C12.1, EFCAB7, MRPL58,
RPS27P20, RP11-95M15.2, HOXC9, VEGFD, RPS3AP40, TVP23CP1, H1-9P, TPM4P1, RP11-407P15.1, SIX3, RP11-570G20.1, TTC3P1, AIMP1P1, MTCO1P15, TCEAL6, HSPD1P10, RP11-236F9.2, RPL17P33, FRG1DP, RP5-1099C19.2, ASTL, RP11-506H20.2, RP11-557J10.3, SYDE2, RPL9P30,
RP11-172F4.2, RTL1, BRDT, AADACL4, RP6-22P16.1, IDH3A, AC009022.1, RP3-469D22.1, CH17-385C13.2, RP1-27O5.3, AMER2, AC009950.1, NIP7P3, TSPYL6, RPL7P21, CAPS2, AC009506.2, PCDHB7, ANGPT4, ZSWIM3, TRPC5, RANP8, CLEC19A, DNAL4, PRDX3P1,
RAC1P3, KMO, RP11-129H15.4, KRT8P48, FRMPD4, TUBBP1, PCDHGB8P, AC130360.7, GUSBP3, SLC46A2, NDNF, RCC2P4, RP11-318G8.2, HLA-DRB7, AC073055.2, TPT1P2, H3P16, FLT3LG, SEMA3F, TDRD6, ZFP64, DPEP2, TFAP2D, CTC-487M23.8, HIPK1,
RP11-619A10.1, SVOPL, ST13P15, RP11-149F8.3, CTC-539A10.7, RP11-409K20.7, RP11-644F5.15, RP11-210N13.1, RP5-1022E24.6, SCYL3, YPEL1, RP11-40B20.1, GOLGA8O, CAGE1, RP11-181D18.4, AP1AR, IGFL4, RP11-345I18.4, OR7E28P, AL592183.1, MRPL37P1, ZNF471, C1orf115, MMACHC, CCDC159,
SMCO2, RPS3AP35, GABARAPL3, DIPK1B, AC124312.1, SACK1C, TAF1L, CH17-264B6.3, AP000619.5, PM20D1, ABTB3, PATZ1, KCNA7, PAX2, AC025750.5, MRPS18AP1, DHX29, IGKV1OR9-2, ATAD5, CH17-60O17.11, IGHVII-44-2D, CFAP73, ASB14, CDK12, PNPLA3,
DASS-23B5.1, AP000568.2, RP11-58A17.2, BORCS7, RP11-382B18.3, ARB2A, ADAM20P2, SGK1, SYF2, RPL31P11, SAMTOR, REDIC1, RP11-848G14.5, PRELID1P3, IYD, CNNM2, KRT8P49, DCAF4L1, RP11-350J20.9, RARG, ENDOU, PLCH2, AP000705.8, ZNF277, ZNF782,
BORCS5, RP11-467J12.2, CCDC192, CLEC4C, PFKFB2, RP11-295P9.2, RP11-446E9.1, RP4-800G7.2, MTCO1P1, MEGF10, TSPEAR, ITGAD, RP11-475E11.2, SMG9, KCNMB1, AC006486.9, SCO1, DDX43P1, RP4-756H11.5, CYP3A43, ADAM20, UHRF2P1, RP11-468H14.1, FAM161A, C3orf62,
UBXN1, C9orf72, AC013399.3, HLA-DRB6, WWOX, RP11-15B24.5, ZNF510, SPATA17, SV2C, RP11-696L21.2, CLEC4A, BX004987.1, AC009237.8, PURA, AP4B1, FTLP6, OPALIN, RP11-310N16.1, NPM1P11, PTGR2, DRD5, GLULP3, UGT1A2P, CHMP3, PMS2P10,
HMGB3P2, PRDM5, OR8K4P, Z95114.7, CAB39P1, SDHCP4, RP11-549B18.3, AC115617.2, ARHGAP42P2, VDAC2P1, CTD-2207L17.1, RP11-43P8.2, PA2G4P2, AC098824.6, AC098817.5, SUPT20HL2, BCAN, RP5-1059H15.1, OR5P4P, ZNF765, PCDHGA10, CCNG1P1, ZNF33BP1, RP13-1056D16.2, HNRNPKP5

Transcription factor: BCL6B (BCL6B transcription repressor)
